Organism: Homo sapiens
Source: Enrichr library Orphanet Augmented 2021
Set type: genes associated with a disease
Resource: http://www.orphadata.org/

Genes (101):
ADA2 APBB1 ARHGEF9 ARMCX2 ARMCX4 ATP10A ATP1A2 BEND5 BEX4 BRINP1 C3orf18 CADM3 CD200 CDIP1 CDS2 CELF2 CNKSR2 CYYR1 DAB1 DOK5 DOK6 DTX3 EHD3 GALNT17 GNG2
GPRASP1 GPX7 GSPT2 IQSEC3 ITM2A JPH4 KCNA5 KHDRBS2 KLHL3 LBH LDB2 MAGEH1 MAGEL2 MAP1LC3A MAPRE2 MICU3 NAP1L2 NAP1L3 NAP1L5 NDN NETO1 NLGN4X NREP NRXN1 OPCML
PABPC5 PBXIP1 PDE6B PNMA3 PNMA8B PPP2R2B PRKACB RAB33A RASSF4 RIC3 SARAF SEZ6L SLC22A17 SNN SNRPN SNURF SYT11 SYT4 TCEAL2 TCEAL7 TCF4 TMEM132D TOX TRO TSPOAP1
TUBA1A UNC5D VPS35L VPS39 VWA5A ZFP28 ZFP82 ZIK1 ZKSCAN7 ZNF135 ZNF154 ZNF285 ZNF334 ZNF354C ZNF385D ZNF415 ZNF528 ZNF542P ZNF582 ZNF626 ZNF671 ZNF677 ZNF71 ZNF781 ZNF880
ZSCAN18

Set: Prader-Willi syndrome due to translocation ORPHA:177907
